Organism: Homo sapiens
Source: Harmonizome dataset TargetScan Predicted Conserved microRNA Targets
Set type: microRNA
Association: target gene-microRNA associations predicted using conserved miRNA seed sequences
Measurement: association by computational motif search

Genes (344):
C1orf21, AGAP2, NR3C2, ENPP5, TAOK1, PRPF40A, FGF12, KCNG3, HAPSTR1, BIVM, ARVCF, CXCL14, PPP3CB, ELFN1, FRZB, BAG4, GRIK3, RMDN2, GSE1, GRPEL2, GIN1, RPE, CRH, KCNMA1, DSG2,
BLMH, ZNF384, POLR3GL, APOLD1, ADAMTS8, SMIM8, DIP2C, EMSY, EPB41L1, NRXN1, PRDM2, C1RL, IGSF9, CHST2, TENM3, NASP, CSNK1G1, CBFA2T3, WRNIP1, STYK1, QRFPR, MAF, CTSV, RORA, YIPF2,
PMP2, ARID4B, LINC02872, MAP6D1, DYRK1A, SORBS2, SBNO1, ACOX1, ENPP6, GTPBP10, STIM2, RBM15B, MAP3K2, ZNF831, RFFL, TSC22D3, SEMA6D, SEC63, OTUD7B, HOXB9, SYN1, GPR180, ABHD2, USP9X, RMND5A,
DST, TEX19, RASSF5, PABIR3, RASSF6, PSTPIP2, PNP, MARK2, CELSR2, C5orf63, NUDT21, KCNH8, UBR5, ZNF575, SPRY3, SP6, KCTD20, FBXW2, ARID2, ZFAND5, MYO10, S1PR3, SNX1, USP47, RLIM,
TMEM184A, PRTG, FAT3, SHISA9, WIPI2, HNRNPC, CNBP, ZNF282, ATP6V1C1, IL6R, LSM14A, PCDHA10, PCDHAC2, PCDHAC1, PCDHA11, PCDHA12, PCDHA1, ZNF551, PCDHA13, ZNF579, PCDHA5, PCDHA4, PCDHA7, PCDHA6, PCDHA3,
PCDHA2, PCDHA9, PCDHA8, KMT2D, CLCA2, MECOM, TRIM67, PLCB1, FAXC, CCDC85C, SNIP1, TMC5, MED13L, NR4A2, SEMA4G, UBE2Q1, ZSCAN29, PRUNE1, NACC2, CNTN3, GNPNAT1, ZBTB33, TUSC3, TMPRSS4, SIPA1L3,
SH3BP5, NKTR, SCML4, PTGER3, ERRFI1, NTNG1, POU2F3, KIF3B, TRIM39, ZBTB7B, COL4A2, ARL3, GRM2, PAQR8, TMEM196, NEBL, ACOT13, PANK3, FBRS, OLFML2A, SLC35B3, RAB3B, HEXIM1, ITGA2, PAX8,
CUL4A, LRP8, FAM168B, ANKMY2, GSK3B, RCOR3, CCDC71L, MTF1, MMP24, FHIP2A, PCDH8, DHX40, AHCYL1, CALML4, FREM2, KLHL14, CELF6, MTHFD2, CUX1, TMEM135, SP2, LZTS2, KCNJ2, GABBR1, ACP7,
ADIPOR2, TET3, ESRRA, DEDD, PIK3R3, GJC1, DESI1, DTD1, GLG1, GPR26, PRRG3, FAF2, WIZ, RIMS3, PRICKLE2, SGMS1, E2F1, PLAGL2, ARHGAP32, QTMAN, WNT11, ENTPD7, SON, PHF19, DDX31,
WDR26, NT5DC3, WIPF2, KPNA4, MTR, PCSK2, CYP26B1, MKLN1, DCC, XPR1, SMARCC1, RTN4RL1, SMAD4, AOPEP, TPPP, ANKRD12, KDM2A, LIN28A, RHBDL3, MRFAP1, SPAG9, ZNF652, LARP1, LHX6, PARP16,
SUMF1, ZNF275, SLC35B4, CELF4, S1PR5, CAPN3, TXLNA, TOR1AIP2, NPAS3, MSI1, RBM19, RSU1, KPNA6, MCTS1, KLHL29, ANKH, CACNA1C, GREB1, SNAP29, POU2F2, FIGN, CYP4V2, TBL1X, CAPRIN1, ZKSCAN1,
PPP1R13B, FZD4, SZRD1, SLC16A2, MEGF9, EPHB1, NKX2-1, TLCD2, ERBB4, RBM27, FOXP2, GNAI2, MAN1C1, IRGQ, PIGK, SGCD, PURB, SYNPO2, ADAT2, PTGR3, SLC7A14, ESRRG, NT5C2, AUTS2, SH3BGRL2,
PIK3C2B, PTCH1, CDON, PAX6, TRA2B, GIGYF2, MBNL1, RFX7, PARM1, YIPF6, RYBP, TMEM86A, MED29, BAHD1, PTPRT, ELAPOR1, ASIC1, UBE2K, BCLAF1, CNP, ANKRD52, PTPN3, HELZ, BNC2, SAMD5,
RICTOR, MTMR3, PDE4D, AQP2, FASTKD2, SUSD6, POU2F1, ZNF618, ATOH8, KPNA1, FOXP1, FMNL3, ILDR2, AAK1, NFATC3, IL17RA, PI4K2A, ZDHHC3, CCDC9B

Gene set: hsa-miR-3121-5p
Link: http://www.targetscan.org/cgi-bin/targetscan/vert_70/targetscan.cgi?mirg=hsa-miR-3121-5p
